leukocyte homeostasis (GO:0001776)
Mus musculus, miEAA, GO Annotations indirect mature

microRNAs (59):
- mmu-miR-106b-5p
- mmu-miR-10a-5p
- mmu-miR-1187
- mmu-miR-1188-5p
- mmu-miR-125b-5p
- mmu-miR-15a-5p
- mmu-miR-16-5p
- mmu-miR-17-5p
- mmu-miR-181a-5p
- mmu-miR-1904
- mmu-miR-1941-5p
- mmu-miR-195a-5p
- mmu-miR-204-5p
- mmu-miR-210-3p
- mmu-miR-23a-3p
- mmu-miR-24-3p
- mmu-miR-27a-3p
- mmu-miR-297b-3p
- mmu-miR-29b-3p
- mmu-miR-3071-5p
- mmu-miR-3098-3p
- mmu-miR-3105-3p
- mmu-miR-329-3p
- mmu-miR-338-5p
- mmu-miR-340-5p
- mmu-miR-344-3p
- mmu-miR-344c-3p
- mmu-miR-34a-5p
- mmu-miR-362-3p
- mmu-miR-429-3p
- mmu-miR-449a-5p
- mmu-miR-466a-3p
- mmu-miR-466a-5p
- mmu-miR-466d-3p
- mmu-miR-466d-5p
- mmu-miR-466e-3p
- mmu-miR-466e-5p
- mmu-miR-466f-3p
- mmu-miR-466i-3p
- mmu-miR-466i-5p
- mmu-miR-466k
- mmu-miR-466l-5p
- mmu-miR-466n-3p
- mmu-miR-466p-5p
- mmu-miR-466q
- mmu-miR-467a-5p
- mmu-miR-467f
- mmu-miR-467g
- mmu-miR-497a-5p
- mmu-miR-500-3p
- mmu-miR-501-3p
- mmu-miR-503-5p
- mmu-miR-541-5p
- mmu-miR-582-5p
- mmu-miR-654-3p
- mmu-miR-669f-3p
- mmu-miR-669m-3p
- mmu-miR-878-5p
- mmu-miR-9-5p
